Organism: Canis lupus familiaris
Source: Gene Ontology annotations
Aspect: biological process
Evidence codes: IEA electronic annotation

Genes annotated directly (1):
- STT3B (STT3 oligosaccharyltransferase complex catalytic subunit B): involved in, IEA

GO term: protein post-translational transfer of dolichol-linked oligosaccharide
A N-linked protein glycosylation process in which the preassembled dolichol-linked oligosaccharide precursor is transfered co-translationally to an asparagine residue within the motif Asn-X-Ser/Thr of the target protein. This is mediated by the OSTB complex.
Identifier: GO:0180057
Synonyms: protein N-linked glycosylation via asparagine, post-translational; protein N-linked glycosylation via asparagine, posttranslational; protein posttranslational transfer of dolichol-linked oligosaccharide
Parent terms: is a glycoprotein biosynthetic process; part of protein N-linked glycosylation
